Organism: Homo sapiens
Source: Rat Genome Database disease ontology annotations
Further genes annotated only to more specific terms: 1882
Evidence codes: IAGP association of genotype and phenotype; IEP expression pattern

Genes annotated directly (4):
- CCDC26 (CCDC26 long non-coding RNA): susceptibility, IAGP PMID:26014354
- CDKN2B-AS1 (CDKN2B and CDKN2A antisense cis and trans regulatory RNA 1): susceptibility, IAGP PMID:26014354
- HNRNPL (heterogeneous nuclear ribonucleoprotein L): susceptibility, IEP PMID:15543619
- TERT (telomerase reverse transcriptase): ameliorates, IAGP PMID:26014354

Disease: brain cancer
A central nervous system cancer that is characterized by the growth of abnormal cells in the tissues of the brain.
Identifier: DOID:1319
Synonyms: brain cancers; brain neoplasm, adult; cancer of brain; malignant brain tumour; malignant primary brain neoplasm; malignant primary brain tumor
Parent terms: is a central nervous system cancer; is a Brain Neoplasms
Child terms with annotated genes: brain glioma (31); supratentorial cancer (410); atypical teratoid rhabdoid tumor (4); brain sarcoma (4); high grade glioma (1839); germinoma (42); infratentorial cancer (105); Prostate Cancer/Brain Cancer Susceptibility (1); brain metastasis (2)
